# phosphoribosylaminoimidazolecarboxamide formyltransferase activity (GO:0004643)

Organism: Mus musculus
Source: miEAA, GO Annotations indirect mature

microRNAs (3):
mmu-miR-1943-5p, mmu-miR-1952, mmu-miR-345-5p
